Oculodentoosseous dysplasia dominant
Homo sapiens, Enrichr library Rare Diseases GeneRIF ARCHS4 Predictions

Set type: genes associated with a disease
Resource: https://www.ncbi.nlm.nih.gov/gene/about-generif

Genes (200):
AADACL2, ABCA12, ADAMTS1, ADGRF4, ALOX12B, ALOXE3, AMOTL1, ANXA8L1, AQP3, ASPRV1, ATP13A3, BPIFC, CALML3, CALML5, CAPNS2, CASP14, CD109, CD68, CD9, CDH3, CDKN2B, CDSN, CEBPB, CERS3, CLCA2,
CNFN, CNOT12, COL17A1, COL8A2, CREG1, CSTA, CTC-518B2.8, CTSB, CTSL, CTSZ, CWH43, CYFIP1, DEFB4A, DMKN, DSC1, DSC2, DSC3, DSE, DSG1, DSG3, DSP, DUOXA1, EMP1, ENDOU, EPOP,
FAM25G, FAT2, FBXL19, FGFBP1, FHIP1A, FOSL2, GAS1, GJB3, GJB5, GJB6, GLTP, GM2A, GNG12, GPR87, GRHL3, HAL, HOXD13, HR, IER3, IFFO2, IL1RN, IL20RB, IL36G, IL36RN, IRF6,
ITGB5, ITPKC, IVL, JUP, KCTD11, KIF13A, KLF5, KLK13, KLK5, KLK7, KPLCE, KPRP, KRT1, KRT10, KRT14, KRT16, KRT16P3, KRT17, KRT5, KRT6A, KRT6B, KRT6C, KRT75, KRT77, KRTDAP,
LAD1, LAMP1, LAPTM4A, LCE1E, LCE1F, LCE2A, LCE2B, LCE2C, LCE2D, LCE3D, LCE6A, LGALS7, LGALS7B, LHFPL2, LORICRIN, LY6G6C, LYPD3, METRNL, MICALL1, MMP10, MMP14, MMP19, MSC, MYO1B, MYO1E,
NCCRP1, NECTIN1, NECTIN2, NIPAL4, NOTCH2, NPC2, PERP, PFKFB3, PGLYRP3, PGLYRP4, PI3, PI4K2A, PIM3, PKP1, PKP3, PLAUR, PNLIPRP3, PPARD, PPIF, PPL, PTHLH, RAB7B, RARG, RP1-20N18.10, S100A11,
S100A14, S100A7, S100A7A, SACK1B, SACK1C, SACK1G, SASH1, SBSN, SCEL, SDC1, SERPINB12, SERPINB13, SERPINB4, SERPINB5, SFN, SH3PXD2B, SLC39A2, SLC7A1, SLC7A11, SNX33, SNX9, SPHK1, SPINK5, SPRR1A, SPRR1B,
SPRR2A, SPRR2B, SPRR2D, SPRR2E, SPRR2F, SPRR2G, SPSB1, SRC, SRXN1, STK24, TFAP2A, TGM1, THBD, TMEM51, TOB2, TP63, TRIM29, TRIP10, WFDC5, XG, ZC3H12A, ZDHHC5, ZNF503, ZNF703, ZNF750
